Relations of Homo sapiens RPL6 in curated interaction databases, through Pathway Commons (part 1 of 2)

RPL6 interacts with AAR2 (BioGRID) [PMID 28515276]; AATF (BioGRID) [PMID 31363146]; ABCC6 (BioGRID) [PMID 29704455]; ABCF2 (BioGRID) [PMID 26344197]; ACE2 (BioGRID) [PMID 36057605]; ADARB1 (BioGRID) [PMID 33961781]; AGO1 (IntAct) [PMID 17932509]; AGO2 (IntAct) [PMID 17932509]; AGR2 (BioGRID) [PMID 30575818]; AHCY (IntAct) [PMID 28877994]; AHSA1 (BioGRID) [PMID 26693507]; ALDH1B1 (BioGRID) [PMID 26344197]; ANLN (BioGRID) [PMID 31586073]; API5 (BioGRID) [PMID 27684187]; APOE (BioGRID) [PMID 27684187]; APRT (BioGRID) [PMID 26344197]; ARAF (BioGRID) [PMID 29777862]; ARIH2 (BioGRID) [PMID 31253590]; ARRB1 (IntAct/BioGRID) [PMID 17620599]; ARRB2 (IntAct/BioGRID) [PMID 17620599]; ATG13 (BioGRID) [PMID 35271311]; ATG4B (BioGRID) [PMID 35271311]; ATG5 (BioGRID) [PMID 33024031]; ATXN3 (IntAct) [PMID 32814053]; AURKB (BioGRID) [PMID 31586073].
RPL6 interacts with BAG1 (BioGRID) [PMID 34428256]; BAG5 (BioGRID) [PMID 32850835]; BAP1 (BioGRID) [PMID 35446349]; BIRC3 (BioGRID) [PMID 30948266]; BMI1 (IntAct) [PMID 34316702]; BMP4 (BioGRID) [PMID 27684187]; BRCA1 (BioGRID) [PMID 26831064]; BRD4 (BioGRID) [PMID 22939629, 26344197]; BRD7 (BioGRID) [PMID 30940648]; BRIX1 (BioGRID) [PMID 26344197]; BTF3 (BioGRID) [PMID 33644029]; BTRC (BioGRID) [PMID 36199071]; CALCOCO2 (BioGRID) [PMID 33545068]; CAMK2A (IntAct/BioGRID) [PMID 31980649]; CAND1 (IntAct/BioGRID) [PMID 21145461]; CAPRIN1 (BioGRID) [PMID 35271311]; CAPZB (BioGRID) [PMID 35271311]; CBLL1 (IntAct/BioGRID) [PMID 36266428]; CCDC140 (BioGRID) [PMID 33961781]; CCDC8 (BioGRID) [PMID 24711643]; CCNF (BioGRID) [PMID 36114006]; CCNT1 (BioGRID) [PMID 27684187]; CD247 (IntAct) [PMID 24502978]; CD81 (BioGRID) [PMID 23463506]; CDC37 (BioGRID/HPRD) [PMID 14743216, 35831314].
RPL6 interacts with CDH1 (BioGRID) [PMID 25468996]; CDK2 (BioGRID) [PMID 21319273]; CDK7 (BioGRID) [PMID 36042349]; CDK9 (BioGRID) [PMID 26209609]; CEP135 (IntAct) [PMID 35709258]; CEP250 (BioGRID) [PMID 23443559]; CEP63 (IntAct) [PMID 35709258]; CFTR (IntAct) [PMID 29924966, 36012204]; CHD3 (BioGRID) [PMID 28977666]; CHD4 (IntAct/BioGRID) [PMID 28977666, 30021884]; CHMP4B (IntAct/BioGRID) [PMID 26496610, 31586073]; CHMP4C (BioGRID) [PMID 31586073]; CHUK (HPRD) [PMID 14743216]; CISD1 (BioGRID) [PMID 22939629]; CIT (BioGRID) [PMID 31586073]; CLTCL1 (IntAct/BioGRID) [PMID 26186194, 28514442]; CNBP (IntAct/BioGRID) [PMID 28514442, 33961781]; COIL (BioGRID) [PMID 34079125]; COPS5 (IntAct/BioGRID) [PMID 21145461]; COPS6 (IntAct/BioGRID) [PMID 21145461]; CSNK2A1 (IntAct/BioGRID) [PMID 22113938, 35271311]; CTBP1 (IntAct) [PMID 31041561]; CTCF (BioGRID) [PMID 35271311]; CTDSPL2 (BioGRID) [PMID 26674342]; CTTN (IntAct) [PMID 28877994].
RPL6 interacts with CUL1 (IntAct/BioGRID) [PMID 21145461]; CUL2 (IntAct/BioGRID) [PMID 21145461]; CUL3 (IntAct/BioGRID) [PMID 21145461, 35563538]; CUL4B (IntAct/BioGRID) [PMID 21145461]; CUL5 (IntAct/BioGRID) [PMID 21145461]; CUL7 (BioGRID) [PMID 24711643]; CYLD (BioGRID) [PMID 27591049]; DAP3 (IntAct/BioGRID) [PMID 26186194, 28514442]; DCAF1 (IntAct/BioGRID) [PMID 26186194, 28514442]; DCUN1D1 (IntAct/BioGRID) [PMID 21145461]; DDRGK1 (BioGRID) [PMID 32807901]; DDX21 (BioGRID) [PMID 22939629, 33961781]; DDX24 (BioGRID) [PMID 26344197, 35864588]; DDX3X (BioGRID/HPRD) [PMID 14743216, 35831314]; DDX6 (IntAct/BioGRID) [PMID 26184334, 35271311]; DHFR2 (BioGRID) [PMID 34079125]; DHX8 (BioGRID) [PMID 33961781]; DHX9 (BioGRID) [PMID 22939629]; DNAJB6 (BioGRID) [PMID 33957083]; DNAJC1 (BioGRID) [PMID 33957083]; DNAJC15 (BioGRID) [PMID 33957083]; DNAJC16 (BioGRID) [PMID 33957083]; DNAJC19 (BioGRID) [PMID 33957083]; DNAJC2 (BioGRID) [PMID 33957083, 35271311]; DNAJC21 (BioGRID) [PMID 33957083].
RPL6 interacts with DNAJC25 (BioGRID) [PMID 33957083]; DNAJC28 (BioGRID) [PMID 33957083]; DNAJC8 (BioGRID) [PMID 33957083]; DOT1L (BioGRID) [PMID 35850772]; DRG1 (BioGRID) [PMID 33957083, 35271311]; DST (IntAct/BioGRID) [PMID 30021884]; DUX4 (IntAct/BioGRID) [PMID 26816005]; EBNA1BP2 (BioGRID) [PMID 26186194]; ECT2 (BioGRID) [PMID 31586073, 32929379]; EEF1A1 (BioGRID) [PMID 22939629]; EEF2 (BioGRID) [PMID 22939629]; EFTUD2 (BioGRID) [PMID 28515276]; EGFR (BioGRID) [PMID 28065597]; EIF2AK2 (BioGRID) [PMID 12882984]; EIF2S3 (BioGRID) [PMID 35271311]; EIF3E (IntAct/BioGRID) [PMID 26496610]; EIF3H (BioGRID) [PMID 32867821]; EIF4A3 (IntAct/BioGRID) [PMID 23084401]; EIF5 (BioGRID) [PMID 35271311]; EIF6 (BioGRID/HPRD) [PMID 16169070, 22939629]; ELF3 (BioGRID) [PMID 15075319]; EMC9 (BioGRID) [PMID 35271311]; ENY2 (BioGRID) [PMID 35271311]; EPRS1 (BioGRID) [PMID 22939629]; ESR1 (IntAct/BioGRID) [PMID 21182205].
RPL6 interacts with EZH2 (BioGRID) [PMID 36517590]; FAM90A1 (IntAct) [PMID 35016035]; FANCD2 (BioGRID) [PMID 31180492]; FAU (IntAct) [PMID 25901680, 29143818]; FBL (BioGRID/HPRD) [PMID 14743216, 22939629]; FBP1 (BioGRID) [PMID 32041737]; FBXO42 (BioGRID) [PMID 36129980]; FBXO6 (BioGRID) [PMID 22268729]; FBXO7 (BioGRID) [PMID 27503909]; FBXW7 (BioGRID) [PMID 33658012]; FGD5 (BioGRID) [PMID 33762435]; FGF2 (BioGRID/HPRD) [PMID 9826564]; FHOD1 (BioGRID) [PMID 33961781]; FMR1 (IntAct) [PMID 32525608]; FN1 (IntAct/BioGRID) [PMID 19738201]; FOLR1 (BioGRID) [PMID 34185411]; FOXO1 (BioGRID) [PMID 36964488]; FTSJ3 (BioGRID) [PMID 22939629, 26186194]; FUS (IntAct) [PMID 27460707]; FYTTD1 (IntAct/BioGRID) [PMID 26186194, 28514442]; FZR1 (BioGRID) [PMID 33306668]; G3BP1 (IntAct/BioGRID) [PMID 34901782, 35271311]; G3BP2 (BioGRID) [PMID 35271311]; GABARAP (IntAct) [PMID 20562859]; GABARAPL1 (IntAct) [PMID 20562859].
RPL6 interacts with GABARAPL2 (IntAct) [PMID 20562859]; GADD45GIP1 (BioGRID) [PMID 33961781]; GHET1 (BioGRID) [PMID 30988076]; GLDC (BioGRID) [PMID 34244482]; GLG1 (BioGRID/HPRD) [PMID 14743216, 35831314]; GLI1 (BioGRID) [PMID 31462707]; GNL3 (BioGRID) [PMID 22939629]; GOT1 (IntAct/BioGRID) [PMID 30021884]; GPC1 (BioGRID) [PMID 27576135]; GRB7 (IntAct/BioGRID) [PMID 31980649]; GRWD1 (BioGRID) [PMID 29991511]; GSK3A (IntAct/BioGRID) [PMID 30824926]; GSK3B (IntAct/BioGRID) [PMID 30711629, 30824926]; GSPT1 (BioGRID) [PMID 35271311]; GTF2I (BioGRID/HPRD) [PMID 14743216, 35831314]; GTPBP4 (BioGRID) [PMID 26344197]; GZF1 (BioGRID) [PMID 26186194]; H1-1 (BioGRID) [PMID 33961781]; H1-3 (BioGRID) [PMID 30598506]; H1-4 (BioGRID) [PMID 33961781]; H1-6 (BioGRID) [PMID 33961781]; H1-8 (BioGRID) [PMID 33961781]; H2AC4 (BioGRID) [PMID 30598506]; H2AC8 (BioGRID) [PMID 30598506]; H2AX (BioGRID) [PMID 30598506].
RPL6 interacts with H2BC3 (BioGRID) [PMID 30598506]; H3C1 (BioGRID) [PMID 30598506]; H3C10 (BioGRID) [PMID 30598506]; H3C11 (BioGRID) [PMID 30598506]; H3C12 (BioGRID) [PMID 30598506]; H3C2 (BioGRID) [PMID 30598506]; H3C3 (BioGRID) [PMID 30598506]; H3C4 (BioGRID) [PMID 30598506]; H3C6 (BioGRID) [PMID 30598506]; H3C7 (BioGRID) [PMID 30598506]; H3C8 (BioGRID) [PMID 30598506]; H4C1 (BioGRID) [PMID 30598506, 30804502]; H4C11 (BioGRID) [PMID 30598506, 30804502]; H4C12 (BioGRID) [PMID 30598506, 30804502]; H4C13 (BioGRID) [PMID 30598506, 30804502]; H4C14 (BioGRID) [PMID 30598506, 30804502]; H4C15 (BioGRID) [PMID 30598506, 30804502]; H4C16 (BioGRID) [PMID 30598506, 30804502]; H4C2 (BioGRID) [PMID 30598506, 30804502]; H4C3 (BioGRID) [PMID 30598506, 30804502]; H4C4 (BioGRID) [PMID 30598506, 30804502]; H4C5 (BioGRID) [PMID 30598506, 30804502]; H4C6 (BioGRID) [PMID 30598506, 30804502]; H4C8 (BioGRID) [PMID 30598506, 30804502]; H4C9 (BioGRID) [PMID 30598506, 30804502].
RPL6 interacts with HDAC2 (BioGRID) [PMID 30737378]; HDAC6 (BioGRID) [PMID 35676659]; HMGB1 (IntAct/BioGRID) [PMID 29721183]; HMGB2 (BioGRID) [PMID 35271311]; HNRNPC (BioGRID) [PMID 26344197]; HNRNPM (BioGRID) [PMID 22939629]; HNRNPU (IntAct/BioGRID) [PMID 22939629, 26496610]; HSF1 (BioGRID) [PMID 36339263]; HSP90AA1 (BioGRID/HPRD) [PMID 14743216, 35831314]; HSP90AB1 (BioGRID/HPRD) [PMID 14743216, 22939629, 35831314]; HSPA5 (BioGRID) [PMID 36042349]; HSPA8 (BioGRID) [PMID 32687490]; HUWE1 (BioGRID) [PMID 25147182]; IBTK (IntAct/BioGRID) [PMID 26496610]; ICAM1 (BioGRID) [PMID 23463506]; IFI16 (BioGRID) [PMID 31665637]; IGF2BP3 (BioGRID) [PMID 26344197, 35031058]; IGSF8 (BioGRID) [PMID 23463506]; IKBKB (BioGRID/HPRD) [PMID 14743216, 35831314]; IKBKG (HPRD) [PMID 14743216]; IL7R (BioGRID) [PMID 23151878]; ILF2 (BioGRID) [PMID 22939629, 26186194]; ILF3 (BioGRID) [PMID 22939629, 35271311]; INAVA (IntAct/BioGRID) [PMID 29420262]; INO80B (BioGRID) [PMID 28561026].
RPL6 interacts with INS (BioGRID) [PMID 32457219]; ITFG1 (BioGRID) [PMID 25437307]; ITGB3BP (IntAct) [PMID 16169070]; IVNS1ABP (BioGRID) [PMID 21988832]; JUN (IntAct) [PMID 25609649]; KBTBD4 (BioGRID) [PMID 33417871]; KCMF1 (BioGRID) [PMID 29511261]; KCTD10 (BioGRID) [PMID 31280863]; KIF14 (BioGRID) [PMID 31586073]; KIF20A (BioGRID) [PMID 31586073]; KIF23 (BioGRID) [PMID 31586073]; KIN (BioGRID) [PMID 24140279]; KMT5A (IntAct/BioGRID) [PMID 24981860]; KRAS (BioGRID) [PMID 27684187]; KRI1 (BioGRID) [PMID 26186194]; KRR1 (BioGRID) [PMID 26186194, 33961781]; L1TD1 (IntAct) [PMID 25702638]; LARP1 (IntAct/BioGRID) [PMID 26186194, 28514442]; LARP7 (BioGRID) [PMID 26186194, 29845934]; LGALS9 (BioGRID) [PMID 31995728]; LIN28A (IntAct/BioGRID) [PMID 24981860, 34816099]; LIN28B (BioGRID) [PMID 26186194]; LINC01554 (BioGRID) [PMID 30809309]; LMNA (BioGRID) [PMID 25948554]; LOXL2 (BioGRID) [PMID 31409639].
RPL6 interacts with LRRC31 (BioGRID) [PMID 33005030]; LRRC59 (BioGRID) [PMID 32788342]; LTN1 (BioGRID) [PMID 25877867]; LYAR (BioGRID) [PMID 33961781]; M6PR (BioGRID) [PMID 22939629]; MACF1 (IntAct/BioGRID) [PMID 30021884]; MAGEB10 (IntAct/BioGRID) [PMID 28514442, 33961781]; MAGEB2 (BioGRID) [PMID 33961781]; MAGOH (IntAct/BioGRID) [PMID 23084401]; MAGT1 (BioGRID) [PMID 22939629]; MAP1LC3A (IntAct) [PMID 20562859]; MAP3K14 (IntAct/DIP/BioGRID/HPRD) [PMID 14743216, 31980649]; MAP3K8 (HPRD) [PMID 14743216]; MAPT (IntAct) [PMID 26269332, 35063084]; MATN2 (BioGRID) [PMID 27684187]; MATR3 (BioGRID) [PMID 29511296]; MDM2 (BioGRID) [PMID 24174547]; MECP2 (BioGRID) [PMID 33961781]; MEN1 (BioGRID) [PMID 35850772]; MEPCE (BioGRID) [PMID 29845934]; METAP2 (BioGRID) [PMID 35271311]; METTL14 (IntAct/BioGRID) [PMID 29507755]; MICALL2 (BioGRID) [PMID 36307841]; MOV10 (IntAct/BioGRID) [PMID 26186194, 28514442]; MRPL1 (BioGRID) [PMID 33961781].
RPL6 interacts with MRPL10 (BioGRID) [PMID 33961781]; MRPL11 (BioGRID) [PMID 33961781]; MRPL13 (IntAct/BioGRID) [PMID 26186194, 28514442, 33961781]; MRPL15 (BioGRID) [PMID 26186194, 33961781]; MRPL24 (IntAct/BioGRID) [PMID 26186194, 28514442, 33961781]; MRPL27 (BioGRID) [PMID 26186194]; MRPL30 (BioGRID) [PMID 26186194, 33961781]; MRPL32 (BioGRID) [PMID 33961781]; MRPL34 (IntAct/BioGRID) [PMID 26186194, 28514442]; MRPL38 (IntAct/BioGRID) [PMID 26186194, 28514442, 33961781]; MRPL39 (BioGRID) [PMID 33961781]; MRPL42 (BioGRID) [PMID 26186194]; MRPL45 (IntAct/BioGRID) [PMID 26186194, 28514442, 33961781]; MRPL46 (BioGRID) [PMID 26186194]; MRPL47 (BioGRID) [PMID 26186194, 33961781]; MRPL49 (BioGRID) [PMID 33961781]; MRPL51 (BioGRID) [PMID 33961781]; MRPL58 (BioGRID) [PMID 26186194]; MRPL9 (BioGRID) [PMID 26186194, 33961781]; MRPS10 (BioGRID) [PMID 33961781]; MRPS11 (BioGRID) [PMID 26186194]; MRPS14 (IntAct/BioGRID) [PMID 26186194, 28514442]; MRPS15 (BioGRID) [PMID 33961781]; MRPS18A (IntAct/BioGRID) [PMID 26186194, 28514442]; MRPS18C (IntAct/BioGRID) [PMID 26186194, 28514442, 33961781].
RPL6 interacts with MRPS2 (IntAct/BioGRID) [PMID 26186194, 28514442]; MRPS21 (IntAct/BioGRID) [PMID 26186194, 28514442]; MRPS22 (IntAct/BioGRID) [PMID 26186194, 28514442]; MRPS23 (BioGRID) [PMID 26186194]; MRPS24 (BioGRID) [PMID 26186194, 33961781]; MRPS26 (BioGRID) [PMID 26186194, 33961781]; MRPS27 (BioGRID) [PMID 26186194]; MRPS30 (BioGRID) [PMID 26186194]; MRPS31 (BioGRID) [PMID 26186194, 33961781]; MRPS33 (BioGRID) [PMID 26186194]; MRPS34 (BioGRID) [PMID 26186194]; MRPS35 (IntAct/BioGRID) [PMID 28514442]; MRPS5 (IntAct/BioGRID) [PMID 26186194, 28514442, 33961781]; MRPS7 (BioGRID) [PMID 26186194, 33961781]; MRPS9 (IntAct/BioGRID) [PMID 26186194, 28514442, 33961781]; MT-ND1 (BioGRID) [PMID 21988832]; MTCH2 (BioGRID) [PMID 27684187]; MTDH (IntAct/BioGRID) [PMID 22199357, 34591612]; MTERF3 (IntAct/BioGRID) [PMID 26186194, 28514442]; MYBBP1A (BioGRID) [PMID 22939629, 33961781]; MYC (BIND/BioGRID) [PMID 12808131, 29467282, 35013218, 36424410]; MYCN (BioGRID) [PMID 35013218]; NAA40 (BioGRID) [PMID 33916271]; NAP1L1 (BioGRID) [PMID 22939629]; NAP1L5 (BioGRID) [PMID 24981860].
RPL6 interacts with NAPA (IntAct) [PMID 28877994]; NAPG (IntAct) [PMID 28877994]; NCAPH (BioGRID) [PMID 35271311]; NCBP3 (IntAct/BioGRID) [PMID 26496610, 32960270]; NCK1 (IntAct/BioGRID) [PMID 31980649]; NCL (BioGRID) [PMID 22939629, 27049334]; NDN (BioGRID) [PMID 32529326]; NDUFAF8 (BioGRID) [PMID 28162770]; NEDD8 (IntAct/BioGRID) [PMID 18274552, 21145461]; NFKB1 (BioGRID/HPRD) [PMID 14743216, 35831314]; NFKB2 (IntAct/DIP/BioGRID/HPRD) [PMID 14743216, 35831314]; NFKBIA (BioGRID/HPRD) [PMID 14743216, 35831314]; NFKBIB (BioGRID/HPRD) [PMID 14743216, 35831314]; NFX1 (BioGRID) [PMID 17267499, 31059266]; NGRN (IntAct/BioGRID) [PMID 26186194, 28514442]; NLRP7 (BioGRID) [PMID 33838681]; NMRAL1 (BioGRID) [PMID 31796584]; NOC4L (BioGRID) [PMID 33961781]; NOLC1 (BioGRID) [PMID 22939629]; NOM1 (IntAct) [PMID 21576267]; NOP14 (BioGRID) [PMID 33961781]; NOP2 (BioGRID) [PMID 22939629, 26186194]; NOP56 (IntAct/BioGRID) [PMID 12777385, 22939629, 26496610]; NOP58 (BioGRID) [PMID 22939629]; NPAS2 (BioGRID) [PMID 21988832].
RPL6 interacts with NPM1 (IntAct/BioGRID) [PMID 22939629, 26186194, 26496610, 35271311]; NPM3 (IntAct/BioGRID) [PMID 24981860, 33961781, 35271311]; NR2C2 (BioGRID) [PMID 30463901]; NSD2 (BioGRID) [PMID 24923560, 31248990]; NTRK1 (BioGRID) [PMID 25921289]; NUDCD2 (BioGRID) [PMID 32665550]; NXF1 (IntAct) [PMID 18596238]; OBSL1 (BioGRID) [PMID 24711643]; OGT (BioGRID) [PMID 32994395]; OTUD6B (BioGRID) [PMID 36059274]; PA2G4 (IntAct) [PMID 33479117]; PABPC1 (BioGRID) [PMID 24981860, 26344197]; PABPC4 (BioGRID) [PMID 26186194]; PAGE4 (BioGRID) [PMID 32698014]; PAK4 (IntAct) [PMID 29100370]; PAN2 (BioGRID) [PMID 23398456]; PANX1 (BioGRID) [PMID 34079125]; PCBP1 (BioGRID) [PMID 27684187]; PDZD8 (BioGRID) [PMID 35271311]; PGR (IntAct) [PMID 33846359]; PHB1 (BioGRID) [PMID 27025967]; PHGDH (IntAct) [PMID 28877994]; PIAS1 (BioGRID) [PMID 34537242]; PIH1D1 (BioGRID) [PMID 28515276]; PLEKHA4 (BioGRID) [PMID 31091453].
RPL6 interacts with PLEKHA7 (IntAct) [PMID 28877994]; PNN (BioGRID) [PMID 26344197]; POC5 (IntAct) [PMID 35709258]; POLR1G (BioGRID) [PMID 34079125]; PPIE (BioGRID) [PMID 27684187]; PPP1CC (BioGRID) [PMID 30344098]; PPP2R2B (IntAct) [PMID 19156129]; PPT1 (BioGRID) [PMID 26217791]; PRC1 (BioGRID) [PMID 31586073]; PRKAR1A (IntAct/BioGRID) [PMID 31980649]; PRKN (BioGRID) [PMID 24244333, 32929329, 35256949, 35509820]; PRKRA (BioGRID) [PMID 33961781]; PRMT1 (BioGRID) [PMID 34728620]; PRPF8 (BioGRID) [PMID 22939629, 28515276]; PSIP1 (BioGRID) [PMID 22939629]; PSPC1 (BioGRID) [PMID 35271311]; PTCD1 (IntAct/BioGRID) [PMID 26186194, 28514442]; PTCD3 (IntAct/BioGRID) [PMID 26186194, 28514442]; PTEN (BioGRID) [PMID 32249768]; PTGFRN (BioGRID) [PMID 22939629]; PTPN6 (IntAct/BioGRID) [PMID 31980649]; PUF60 (BioGRID) [PMID 22939629]; PXN (BIND) [PMID 15163412]; PYHIN1 (BioGRID) [PMID 28077445]; RAB5A (IntAct/BioGRID) [PMID 31980649].
RPL6 interacts with RAB9A (BioGRID) [PMID 34079125]; RACK1 (IntAct/BioGRID) [PMID 25901680, 29143818, 35271311]; RAD21 (BioGRID) [PMID 22145905]; RALY (IntAct/BioGRID) [PMID 26186194, 28514442]; RARA (BioGRID) [PMID 22939629, 26186194, 26496610, 35271311]; RBM34 (IntAct/BioGRID) [PMID 28514442]; RBM39 (BioGRID) [PMID 28302793]; RBM42 (BioGRID) [PMID 35271311]; RBM4B (BioGRID) [PMID 33961781]; RBM8A (BioGRID) [PMID 35271311]; RBX1 (BioGRID) [PMID 30349055]; RCHY1 (BioGRID) [PMID 34091597]; RECQL4 (BioGRID) [PMID 29229926, 34921745]; REEP5 (BioGRID) [PMID 34079125]; REL (BioGRID/HPRD) [PMID 14743216, 35831314]; RELA (BioGRID/HPRD) [PMID 14743216, 35831314]; RELB (HPRD) [PMID 14743216]; REST (BioGRID) [PMID 27976729]; RIGI (BioGRID) [PMID 32513696]; RIN3 (BioGRID) [PMID 32552912]; RIOK1 (BioGRID) [PMID 21081503]; RNF113A (BioGRID) [PMID 35819319]; RNF2 (BioGRID) [PMID 24457600]; RNPS1 (BioGRID) [PMID 26344197]; RPA1 (BioGRID) [PMID 24332808].
RPL6 interacts with RPA2 (BioGRID) [PMID 24332808]; RPA3 (BioGRID) [PMID 24332808]; RPL10 (IntAct/BioGRID) [PMID 22939629, 26344197, 26496610]; RPL10A (IntAct/BioGRID) [PMID 22939629, 25901680, 26344197, 29143818, 35831314]; RPL10L (IntAct/BioGRID) [PMID 22939629, 25901680, 29143818, 33479117]; RPL11 (IntAct/BioGRID) [PMID 22939629, 25901680, 26344197, 29143818, 33479117, 33961781 and 2 more]; RPL12 (BioGRID) [PMID 22939629, 26344197, 35831314]; RPL13 (IntAct/BioGRID) [PMID 22939629, 25901680, 26344197, 29143818, 33479117, 33961781 and 1 more]; RPL13A (IntAct/BioGRID) [PMID 25901680, 26344197, 29143818, 33479117]; RPL14 (IntAct/BioGRID) [PMID 22939629, 25901680, 26344197, 29143818, 33479117, 33961781]; RPL15 (IntAct/BioGRID) [PMID 22939629, 24981860, 25901680, 26344197, 29143818, 33479117]; RPL17 (IntAct/BioGRID) [PMID 22939629, 25901680, 29143818, 33479117, 35831314]; RPL18 (IntAct/BioGRID) [PMID 22939629, 25901680, 26344197, 29143818, 33479117]; RPL18A (IntAct/BioGRID) [PMID 22939629, 25901680, 26344197, 29143818, 33479117]; RPL19 (IntAct/BioGRID) [PMID 22939629, 25901680, 26344197, 29143818, 33479117, 35271311]; RPL21 (IntAct/BioGRID) [PMID 22939629, 25901680, 26344197, 29143818, 33479117]; RPL22 (IntAct/BioGRID) [PMID 22939629, 25901680, 26344197, 29143818, 33479117, 35831314]; RPL23 (IntAct/BioGRID) [PMID 22939629, 25901680, 26344197, 29143818, 35831314]; RPL23A (IntAct/BioGRID) [PMID 22939629, 25901680, 26344197, 29143818, 33479117, 35831314]; RPL24 (IntAct/BioGRID) [PMID 22939629, 25901680, 26344197, 29143818, 33479117, 35831314]; RPL26 (IntAct/BioGRID) [PMID 25901680, 26344197, 29143818, 33479117]; RPL26L1 (IntAct/BioGRID) [PMID 26186194, 26344197, 28514442, 33961781]; RPL27 (IntAct/BioGRID) [PMID 22939629, 25901680, 26344197, 29143818, 33479117, 35831314]; RPL27A (IntAct/BioGRID) [PMID 22939629, 25901680, 26344197, 29143818, 33479117]; RPL28 (IntAct/BioGRID) [PMID 25901680, 28514442, 29143818, 33479117].